Organism: Homo sapiens
Source: Probes & Drugs

Targets (4):
- DRD2 (dopamine receptor D2): cellular pActivity 5.18
- DRD1 (dopamine receptor D1): biochemical pActivity 4.96
- DRD3 (dopamine receptor D3): cellular pActivity 5.58
- DRD4 (dopamine receptor D4): cellular pActivity 5.82

Compound: PD179521
